Organism: Canis lupus familiaris
Source: Gene Ontology annotations
Aspect: biological process
Evidence codes: IEA electronic annotation

Genes annotated directly (1):
- TRPV4 (transient receptor potential cation channel subfamily V member 4): involved in, IEA

GO term: positive regulation of chemokine (C-X-C motif) ligand 1 production
Any process that activates or increases the frequency, rate or extent of chemokine (C-X-C motif) ligand 1 production.
Identifier: GO:2000340
Synonyms: positive regulation of CXCL1 production; positive regulation of KC production; positive regulation of keratinocyte derived chemokine production; positive regulation of SCYB1 production
Parent terms: is a positive regulation of chemokine production; is a regulation of chemokine (C-X-C motif) ligand 1 production
Regulates: positively regulates chemokine (C-X-C motif) ligand 1 production
